Organism: Homo sapiens
Source: Probes & Drugs

Targets (5):
- CYP3A4 (cytochrome P450 family 3 subfamily A member 4): biochemical pActivity 5.15
- CYP1A2 (cytochrome P450 family 1 subfamily A member 2): biochemical pActivity 4.89
- CYP2D6 (cytochrome P450 family 2 subfamily D member 6 (gene/pseudogene)): biochemical pActivity 4.59
- CYP2C9 (cytochrome P450 family 2 subfamily C member 9): biochemical pActivity 4.31
- CTSC (cathepsin C): inhibitor; biochemical pActivity 7.68; cellular pActivity 7.64

Compound: HSK31858
